Organism: Rattus norvegicus
Source: Rat Genome Database disease ontology annotations
Evidence codes: ISO sequence orthology; ISS sequence or structural similarity

Genes annotated directly (11):
- Actg1 (actin, gamma 1): ISO from ClinVar PMID:25741868
- Actg2 (actin gamma 2, smooth muscle): ISO from ClinVar PMID:22960657
- Chd8 (chromodomain helicase DNA binding protein 8): ISO from ClinVar PMID:25741868
- Clmp (CXADR like cell adhesion molecule): ISO from CTD
- Erbb3 (erb-b2 receptor tyrosine kinase 3): ISO from CTD; ISO from ClinVar PMID:25741868
- Flna (filamin A): ISO from ClinVar
- Kat6a (lysine acetyltransferase 6A): ISO from ClinVar PMID:17374998
- Kcna1 (potassium voltage-gated channel subfamily A member 1): ISO from ClinVar
- Lmod1 (leiomodin 1): ISO from ClinVar
- Rb1 (RB transcriptional corepressor 1): ISO PMID:24177421
- Tfap2b (transcription factor AP-2 beta): ISO from ClinVar PMID:25741868

Genes annotated directly: ISS from MouseDO (4):
Nup35, Pten, Spry2, Tlx2

Further genes annotated to more specific terms (11):
- Myl9 (myosin light chain 9)
- Chrm3 (cholinergic receptor, muscarinic 3)
- Tymp (thymidine phosphorylase)
- Sgo1 (shugoshin 1)
- L1cam (L1 cell adhesion molecule)
- Mylk (myosin light chain kinase)
- Rad21 (RAD21 cohesin complex component)
- Polg (DNA polymerase gamma, catalytic subunit)
- Rrm2b (ribonucleotide reductase regulatory TP53 inducible subunit M2B)
- Myh11 (myosin heavy chain 11)
- Ncaph2 (non-SMC condensin II complex, subunit H2)

Disease: intestinal pseudo-obstruction
A colonic disease that is characterized by bowel obstruction resulting from impairment of the muscle contractions that move food through the digestive tract.
Identifier: DOID:0080072
Synonyms: chronic idiopathic intestinal pseudo-obstruction; chronic intestinal pseudo-obstruction; chronic intestinal pseudoobstruction; deficiency of argyrophil myenteric plexus; enteric neuropathy; familial visceral neuropathy, autosomal recessive
Parent terms: is a colonic disease; is a ileus; is a nervous system disease
Child terms with annotated genes: chronic atrial and intestinal dysrhythmia (1); megacystis-microcolon-intestinal hypoperistalsis syndrome (6); mitochondrial DNA depletion syndrome 8A (4); neuronal intestinal dysplasia type A (1); X-linked chronic idiopathic intestinal pseudo-obstruction (1); Familial Visceral Myopathy (8); Mungan Syndrome (1); X-Linked Hydrocephalus, with Congenital Idiopathic Intestinal Pseudoobstruction (1)
